Organism: Homo sapiens
Source: Enrichr library Rummagene transcription factors
Set type: gene sets mined from supplementary tables of open-access papers
Resource: https://rummagene.com/

Genes (21):
CDKN1B, BRCA2, NCOR1, NCOR2, FOXA1, BRAF, PIK3CA, KMT2D, ATM, APC, ERF, IDH1, TP53, KMT2C, SPOP, CHD1, ZMYM3, PTEN, RNF43, CTNNB1, MED12

Set: PMC7046294-pgen.1008641.s010.xlsx-Table S7-Table S7 Differences In Mutation Frequency Between AA And EA Patients For 21 Prostate Cancer-Related Genes TEAD1
Study: PMC7046294
